Set: DLGAP2-AS1
Species: Homo sapiens
Database: Enrichr library lncHUB lncRNA Co-Expression
Set type: genes whose expression correlates most with the named gene across public RNA-seq samples
Resource: https://amp.pharm.mssm.edu/lnchub/

Genes (100):
EBF2, KCNMB2, PRSS38, FAM9A, ITIH6, TLL2, SRGAP2C, ACSF2, IL13RA2, BHLHE22, KAZALD1, SV2B, CHD9, SHC4, KCNQ3, SPACA5B, CEP170, DYNLT5, TLE4, ZEB2, PLXDC1, OR2AK2, STARD9, KIAA1549L, GAS2,
TGFBRAP1, MAN1A1, TRIM51G, ETV4, OR6C74, GNB4, F13A1, PRKCB, CELF2, DMRT1, DLGAP2, CAMK1G, TECTA, DCC, SHC3, COL24A1, MAPK8IP3, COL9A1, OR2L5, CDH8, LIX1L, SPRY4, MOSMO, OTOA, ICOSLG,
HCRTR1, ADAMTS10, GRM7, OR2L2, ASB9, FLT4, PHC2, OSBPL11, OR2Y1, CD69, UBASH3B, KMT2A, SPACA5, ADPRHL1, B4GALT6, FLT3, ITGA5, GPR3, ZNF385D, IRGM, GGN, NXF5, PTPN9, ETV5, PXDN,
TSPAN11, TMEM132C, ZMAT3, SUMO4, NXF2B, ZNF182, BAAT, EXTL1, NXF2, PKNOX2, ZBTB8B, DNTT, PAN3, SPRED3, FOXN3, FOXD3, CLEC9A, POLE, HCRTR2, FBXO24, AKT3, SRGAP2, MECP2, HSPA12B, BACH2
